# Stevens-Johnson syndrome

Organism: Homo sapiens
Source: Alliance of Genome Resources disease annotations
Evidence codes: IAGP association of genotype and phenotype; IEA electronic annotation; IEP expression pattern

A skin disease that is characterized by ulceration of less than 10 percent of the surface area of the body. The disease is often precipitated by the use of medications, such as antibiotics or antiepileptics, or onset of infection.

Associated genes (7):
- CLU (clusterin): marker, IEP PMID:12036968
- HLA-A (major histocompatibility complex, class I, A): implicated, IAGP
- HLA-DQB1 (major histocompatibility complex, class II, DQ beta 1): implicated, IAGP PMID:8841298
- GSTM1 (glutathione S-transferase mu 1): implicated, IAGP PMID:28689274
- TNF (tumor necrosis factor): marker, IEP PMID:9852250
- NFKBIZ (NFKB inhibitor zeta): implicated via orthology, IEA based on Nfkbiz (Mmu)
- HLA-B (major histocompatibility complex, class I, B): implicated, IAGP PMID:23692434; IAGP; IAGP PMID:19018717

Identifier: DOID:0050426
Synonyms: drug-induced Stevens-Johnson syndrome; Lyell's Syndrome; Lyell's Syndromes; Lyell Syndrome; Mycoplasma Induced Stevens Johnson Syndrome; Nonstaphylococcal Scalded Skin Syndrome
Parent terms: is a erythema multiforme; is a syndrome; is a Drug Eruptions; is a stomatitis
